microRNA set: SIMC1
Species: Homo sapiens
Database: miEAA, NPInter mature

microRNAs (1):
- hsa-miR-1226-3p
